Organism: Drosophila melanogaster
Source: FlyEnrichr library GO Biological Process GeneRIF
Set type: genes linked to the term through PubMed papers that mention both

Genes (10):
aub, Cbl, zuc, CG12744, wisp, pbl, tum, RhoGEF3, armi, RhoGEF2

Gene set: piRNA biosynthetic process (GO:1990511)
